# MP_INCREASED_MALE_GERM_CELL_APOPTOSIS

Organism: Mus musculus
Source: MSigDB 2026.2.Mm, Mammalian Phenotype Ontology

increase in the number of male germ cells undergoing programmed cell death

Members (182):
1700028K03Rik, 1700102P08Rik, 4930447C04Rik, Actl7b, Ago4, Ankrd31, Ar, Arsa, Atat1, Axdnd1, Bax, Bcl2l2, Bcl6, Bend2, Bmi1, Bmp8a, Bmp8b, Bmyc, Brd7, Brdt, Brme1, Bsg, Btbd18, Ccdc181, Ccdc34,
Ccin, Ccna1, Cd59b, Cdkn2d, Cep131, Cep250, Cep70, Cfap65, Chtf18, Cit, Cnot7, Cpeb1, Cry1, Csnk2a2, Cul4a, Cyp19a1, Dcaf17, Ddx25, Ddx4, Dmrtc2, Dnmt3c, Egr4, Ehd1, Ehd4, Eif4g3,
Etv5, Exo1, Fanca, Fancb, Fanci, Fancm, Far1, Fbxo24, Fbxo43, Fbxo47, Foxa3, Gal3st1, Galnt3, Gm38999, Gpat2, Gtf2a1, Gtsf1, Guf1, H3f4, Hadh, Hip1, Hipk4, Hmga2, Hormad1, Hoxa11,
Hsf5, Hsp90aa1, Hspa4, Hspbp1, Kctd19, Kdm3a, Kif18a, Kpna6, Lancl1, Lgals3, Lhcgr, Limk2, Lrriq1, Mael, Mcph1, Meig1, Meiob, Meioc, Meiosin, Mir202, Morc2b, Morn2, Mov10l1, Msh5, Mtmr14,
Mybl1, Mycbpap, Ndufa13, Nfe2l2, Nkapl, Nr1h3, Papolb, Pea15a, Pick1, Piwil2, Pold3, Pot1b, Ppp2r1b, Pramel1, Pramel13, Prdx4, Prr19, Psme4, Ptp4a2, Pum1, Rad51ap2, Ranbp9, Rbm5, Rbmxl2, Rfx2,
Rhox13, Rnf216, Rpl10l, Safb, Scml2, Setx, Shcbp1l, Shoc1, Sirt1, Slc25a31, Sox30, Spag16, Spast, Spata22, Spidr, Ssh2, Stag3, Stx2, Sun3, Swsap1, Syce1, Sycp2, Tas1r1, Tasp1, Tbpl1,
Tcfl5, Tdrd1, Tdrd6, Tdrd7, Tdrd9, Tent5c, Tent5d, Terb1, Terb2, Terc, Tesmin, Tex19.1, Thumpd1, Tmc7, Tmprss12, Tppp2, Trim41, Tsc22d3, Tsks, Tsn, Ube2b, Vps13b, Wfdc15a, Xkr8, Ybx2,
Ythdc2, Zbtb16, Zc3hc1, Zdhhc19, Zfp541, Zfp628, Zmym3

Exact source: MP:0014052
